Organism: Homo sapiens
Source: Harmonizome dataset Pathway Commons Protein-Protein Interactions
Set type: interacting protein
Association: protein-protein associations from low-throughput or high-throughput protein-protein interaction data
Measurement: association by data aggregation

Genes (4):
MYCBP, PRKACA, PRKAR2A, PRKAR2B

Gene list: AKAP14
A kinase (PRKA) anchor protein 14. The A-kinase anchor proteins (AKAPs) are a group of structurally diverse proteins, which have the common function of binding to the regulatory subunit of protein kinase A (PKA) and confining the holoenzyme to discrete locations within the cell. This gene encodes a member of the AKAP family. The protein anchors PKA in ciliary axonemes and, in this way, may play a role in regulating ciliary beat frequency. Alternate transcriptional splice variants, encoding different isoforms, have been characterized. [provided by RefSeq, Jul 2008] (NCBI Entrez Gene Database, 158798)
Link: http://www.ncbi.nlm.nih.gov/gene/158798
